Organism: Drosophila melanogaster
Source: Alliance of Genome Resources disease annotations
Evidence codes: IEA electronic annotation

Associated genes (2):
- CG3216 (uncharacterized protein): implicated via orthology, IEA based on NPR2 (Hsa), Npr2 (Mmu)
- CG31183 (uncharacterized protein): implicated via orthology, IEA based on NPR2 (Hsa), Npr2 (Mmu)

Disease: acromesomelic dysplasia, Maroteaux type
An acromesomelic dysplasia that has material basis in homozygous or compound heterozygous mutation in the NPR2 gene, which encodes natriuretic peptide receptor B, on chromosome 9p13.
Identifier: DOID:0080050
Synonyms: acromesomelic dwarfism Maroteux type; acromesomelic dysplasia 1; acromesomelic dysplasia 1, Maroteaux type; AMD1; AMDM; St. Helena dysplasia
Parent terms: is a autosomal recessive disease; is a spinal disease; is a acromesomelic dysplasia
